hyperphosphatemic familial tumoral calcinosis
Mus musculus, Rat Genome Database disease ontology annotations

A calcinosis characterized by autosomal recessive inheritance of elevated blood calcium levels and calcium phosphate crystals in cutaneous and subcutaneous tissues that has material basis in mutation in the GALNT3 gene, the FGF23 gene, or the KL gene.

Identifier: DOID:0111063
Synonyms: cortical hyperostosis with hyperphosphatemia; familial hyperphosphatemic tumoral calcinosis/hyperphosphatemic hyperostosis syndrome; familial Teutschlaender disease; HFTC; HHS; hypercalcemic tumoral calcinosis
Parent terms: is a hyperphosphatemia; is a autosomal recessive disease; is a calcinosis; is a inherited metabolic disorder
Child terms with annotated genes: Hyperphosphatemic Familial Tumoral Calcinosis 3 (1); Hyperphosphatemic Familial Tumoral Calcinosis 2 (1); Hyperphosphatemic Familial Tumoral Calcinosis 1 (3)
Evidence codes: IAGP association of genotype and phenotype; ISO sequence orthology

Genes annotated directly (3):
- Galnt3 (polypeptide N-acetylgalactosaminyltransferase 3): IAGP from MouseDO; ISO from CTD; ISO from ClinVar PMID:25741868
- Fgf23 (fibroblast growth factor 23): ISO from ClinVar PMID:15590700
- Kl (klotho): IAGP from MouseDO
